Usher syndrome
Xenopus laevis, Alliance of Genome Resources disease annotations

A syndrome characterized by a combination of hearing loss and visual impairment.

Identifier: DOID:0050439
Synonyms: dystrophia retinae pigmentosa dysostosis syndrome; Graefe Usher syndrome; Hallgren syndrome; retinitis pigmentosa and congenital deafness; Usher's syndrome
Parent terms: is a autosomal recessive disease; is a sensorineural hearing loss; is a retinitis pigmentosa; is a syndrome; is a Deaf-Blind Disorders
Child terms with annotated genes: Usher syndrome type 1 (11); Usher syndrome type 2 (4); Usher syndrome type 3 (2)
Evidence codes: IEA electronic annotation

Associated genes (3):
- arsg.L (arylsulfatase G L homeolog): implicated via orthology, IEA based on ARSG (Hsa)
- ush1c.L (USH1 protein network component harmonin L homeolog): implicated via orthology, IEA based on USH1C (Hsa)
- ush1c.S (USH1 protein network component harmonin S homeolog): implicated via orthology, IEA based on USH1C (Hsa)

Further genes annotated to more specific terms (15):
adgrv1.L, cdh23.L, cdh23.S, clrn1.L, clrn1.S, espn.L, espn.S, myo7a.L, pcdh15.L, pcdh15.S, pdzd7.L, ush1g.L, ush1g.S, whrn.L, whrn.S
